positive regulation of amyloid-beta formation
Macaca mulatta, Gene Ontology annotations

Any process that activates or increases the frequency, rate or extent of amyloid-beta formation.

Identifier: GO:1902004
Synonyms: positive regulation of beta-amyloid formation; up regulation of beta-amyloid formation; up-regulation of beta-amyloid formation; upregulation of beta-amyloid formation
Parent terms: is a regulation of amyloid-beta formation; is a positive regulation of amyloid precursor protein catabolic process
Regulates: positively regulates amyloid-beta formation
Aspect: biological process
Evidence codes: IBA biological aspect of ancestor; IEA electronic annotation

Genes annotated directly (1):
- GSAP (gamma-secretase activating protein): involved in, IBA; IEA

Genes annotated directly: involved in, IEA (13):
- IFNG (interferon gamma)
- EPHA4 (EPH receptor A4)
- TNF (tumor necrosis factor)
- CHRNA7 (cholinergic receptor nicotinic alpha 7 subunit)
- CLU (clusterin)
- RECK (reversion inducing cysteine rich protein with kazal motifs)
- EFNA1 (ephrin A1)
- ROCK2 (Rho associated coiled-coil containing protein kinase 2)
- CASP3 (caspase 3)
- PICALM (phosphatidylinositol binding clathrin assembly protein)
- ABCG1 (ATP binding cassette subfamily G member 1)
- SLC2A13 (solute carrier family 2 member 13)
- IFNGR1 (interferon gamma receptor 1)
